Organism: Homo sapiens
Source: Enrichr library Rummagene signatures
Set type: gene sets mined from supplementary tables of open-access papers
Resource: https://rummagene.com/

Labelled down (884):
RASA3, ZNF431, PREPL, CAPRIN2, FAM216A, PTPN13, STN1, TFDP2, KLHDC1, ZNF117, CLEC2D, ZEB1, TRPC1, ACYP1, TRIM39, KDSR, PPP1R3E, ANKRA2, NSMCE3, REST, ZNF852, AAMDC, SMAD4, ARRDC2, KMT2E,
PRRT1, ZNF585B, ADAM19, KLHL24, SP4, C1QTNF6, SURF1, AASDH, TFAP4, TRIM56, ZBTB25, PASK, IFIT2, POLI, HYKK, TCAF2C, ZNF235, IQCK, TCAF2, NFAT5, KIAA0513, ARHGAP5, RABL2B, FAM117B, PIM1,
ZNF786, TMEM208, TRIM23, FBXO32, COX14, DIDO1, RNF168, CXCR4, SFI1, IFT172, SBDS, CEP63, RBM43, PIK3CG, DBNDD2, CFLAR, ASB3, TRANK1, CSGALNACT1, PGM3, TMEM182, OSER1, RHOH, SSBP3, ZNF585A,
BBS2, MBNL2, ID3, ERCC5, TRMT10B, ZNF248, SDHA, ERICH1, TBC1D15, ANXA7, MXI1, ZBTB5, TSPAN6, CCNG2, GCC2, CD247, BBS9, STING1, PDE3B, SYS1, AGO2, HSP90B2P, LCE1C, DPYD, CHMP1B,
ZNF623, ATXN7L1, GANC, SFPQ, BCL11B, CDON, STAMBP, MDM4, UBALD1, ACACB, GTPBP10, TMEM243, CCDC141, C8orf44-SGK3, JADE1, CASP8AP2, ZIK1, GABPB2, CNTRL, ZBTB44, AHNAK, ZNF708, PARP6, BCL9L, DIP2A,
CWF19L2, NKAP, PELI2, ZC3H13, ATXN7, PLAG1, TRAPPC4, VSIG1, SMC6, CAMTA1, RPGR, APBA2, GPR65, KDM6B, CATSPERG, MED31, XPA, KDM2B, RIOX1, LEPROTL1, PLEKHB1, SMAP2, HYOU1, NFIA, STAT5B,
CRLF3, CDC37L1, ABTB1, PNPLA8, OTUD1, CAPN7, HERC3, AKAP8L, KIF22, LYSMD2, BCL2L11, DIP2C, PLAC8, MPP7, ATM, GSPT2, PBX3, PIM2, HP1BP3, CR1, MED6, PPIL4, PCMTD1, SULT1B1, PITPNC1,
ELP2, THOC3, ZNF827, CHRNE, AGTPBP1, SELENOM, OGA, MPHOSPH8, KLHDC2, GLIPR1L2, MAT2B, PCMTD2, GPATCH1, ZNF394, ARHGEF18, SVIP, TC2N, TGIF1, ZNF318, YAE1, RSRP1, STMN3, PPM1N, VIM, CRBN,
RARG, FBXO8, ZNF878, ALDH6A1, EFCAB3, LY9, PLPP5, SIDT1, IDS, RMND5A, ZBTB41, TRAM1, SRRM2, TTC12, KRT73, TNFSF13B, ING5, CLK1, PSEN1, ANKRD52, CNOT6L, P2RX7, PCNX1, IKZF5, ACTR6,
DNAJB9, ZNF638, SLC25A37, ZNF726, FAM161A, ECI2, DNAAF10, GSTM3, PHF20, TAGAP, SRSF7, PABIR3, ZNF490, MSL2, CDNF, TRAF3IP3, ZRANB2, ZNF830, WDR5B, OBSCN, ST7L, CELF2, ARMCX4, CYP4V2, ARHGAP21,
ZKSCAN8, GARRE1, PLEKHM3, TBC1D19, ITFG2, BEX4, R3HDM2, CCNL2, JAML, PCYOX1, MORC3, PPP1R16B, PARP8, CCNH, TSPYL2, CREB3, ZNF716, DENND3, LATS1, CYTH4, MBLAC2, CROCC, ZNF76, JMY, LRRCC1,
PHF12, YPEL3, TRMT2B, ORMDL1, PRPF3, TNFRSF25, ANXA2R, RNASEL, ACE, STIM2, ISYNA1, NUB1, RNF214, NFATC2, MAP9, ANKZF1, TRIM34, SAMSN1, CCDC159, FPGT, LUC7L3, MTR, RPS6KA5, SARAF, PJA2,
CUBN, CPT2, FRAT1, RBM33, CIRSR, FBXL13, OGT, SYNE1, SELL, CCM2, PTGER4, PLPPR2, ITGB7, ATG13, ATOSA, SP100, FAM117A, ZNF274, NDRG1, RFFL, OAS2, PATL2, C1QTNF3, HACL1, TMEM143,
NOG, NOL4L, LENG8, STAT4, SFMBT2, PTGR3, ORC3, SLU7, UMAD1, IL7R, ZFP62, NPAT, ITM2B, ARID4A, ZC3H12D, ZBP1, TCEA3, PCED1A, GPA33, PHF10, LIG1, ZNF90, MX2, CCR2, L3HYPDH,
FAM227B, TNFAIP3, TTC3, ZER1, CIRBP, CTSO, FGD3, INPP4B, NUMA1, TBCK, TIMM10B, ATG14, COQ8A, EXOSC5, PRMT2, GABBR1, CRIPT, DYRK2, HSP90B1, CEP68, GPR75-ASB3, SERINC1, KMT2A, CDKN1B, MT-ND3,
BOD1L1, MAST4, TMOD2, PBX2, TMX4, PLEKHO1, SLC25A28, TNFSF14, PLXDC1, CNBP, PTPRC, HERC6, FBXO44, PDE9A, NR2C2, DET1, FAM193B, ZNF395, DDX17, SIGIRR, AMN1, PSIP1, ZBTB18, LMBR1L, CEP290,
GCLC, RB1CC1, ZKSCAN3, GIMAP7, IL16, KAT6A, SLFN11, STK38, DRC2, DZIP3, SPTBN1, AIM2, GAL3ST4, CHD6, SLC22A17, SLFN12, STK17B, FANCD2, BCL2A1, KIF20B, CHMP7, FNBP4, IFNAR2, ZMAT1, GPRASP1,
SPG7, AUH, SEC62, CR1L, MZF1, MYBL1, HNRNPH3, BRD3, ZNF880, USP44, LIX1L, BBX, NBR1, SGCB, LPIN2, GZMK, CFAP44, SLFN13, TPM2, SCML4, TLK2, CREBRF, PACS1, RHBDF2, TRIM68,
ZNF665, HYLS1, SRBD1, EEA1, TMEM140, BTBD8, ENGASE, CACNA1I, FNBP1, ANK3, ZNF347, KLF9, TTN, RSBN1L, HDAC5, RESF1, KIAA1958, SLC49A4, ZBTB37, PPBP, CORO2A, SFSWAP, SRSF11, AP5M1, THAP7,
TMEM141, PHC3, HSD17B7, ZDHHC15, KDM7A, NIBAN1, N4BP2L2, PNMA1, GGT7, RBM26, CAMSAP2, GKAP1, NEURL4, ZBTB35, LAX1, TUBD1, AKTIP, PBXIP1, LBH, MKRN4P, MBNL1, SLC35E2B, ZNF493, CLCF1, RAB33B,
ZMYM5, PALM2AKAP2, IFFO2, CTSF, ARHGEF1, ZNF418, COG1, ZSCAN2, SPICE1, TNNT3, ZNF160, CLNS1A, DYRK1B, MRPL38, TMEM91, ASF1A, PAQR8, FRG1, ZKSCAN4, PJA1, UBALD2, ZNF846, ACVR1C, CRY2, PAIP2B,
DGKD, FKBP3, DLEC1, ZNF518B, CREBZF, ASTE1, SLFN12L, TMEM116, USPL1, SLC16A10, BBIP1, SLC25A26, MGAT4A, CILK1, EBAG9, PRKCB, CCDC112, SLC29A2, TMEM63A, SLC16A14, SPSB3, C2CD2, POGZ, TRIM38, ING4,
PHF1, ZNF292, CCDC66, UTP25, POLG2, ZNF780A, COMMD2, ZBED5, PDE7A, NUP98, ITGA5, LRRC37A3, CCDC152, PIAS1, WIPI2, ARGLU1, FGF9, PPP2R5C, SHISAL2A, SLC35E2A, LCE1E, ZKSCAN7, TBCC, ZNF728, CYLD,
ZHX2, ZNF268, YIPF4, DISC1, ZNF600, YTHDC1, MX1, ZNF790, GPR18, BEX1, GIMAP4, SRSF5, KIF2A, GP5, TRIM14, RNMT, NR3C1, ARRB1, ASAH2, ARRDC5, RSF1, ST3GAL5, TRIM27, ATRX, ARHGAP25,
CDK11A, ZNF260, NLRC5, CDKL5, ZNF484, TMEM71, CBX4, SF1, CENATAC, ZNF718, ZNF483, HBP1, NLRP6, STAG2, HELQ, ZNF791, BACH2, HAGH, CEP120, MED7, SELPLG, TAB3, SPIRE2, ELF2, SYDE2,
MT-CO2, TSC22D3, GABARAPL3, DENND4A, ZFC3H1, EFEMP2, CMC1, NUAK2, MPI, CEP128, ZFP14, RNF5, CCNDBP1, PNISR, TGFBR3, CEP76, UBXN7, MTURN, UHRF2, FBXL20, MRNIP, ATXN3, GATAD2B, PHF3, KCNN1,
CBX7, KLC4, SLC36A4, SUN2, KCTD9, RIF1, CCL5, EAPP, PRR5, BTD, BRWD1, AGBL3, RSBN1, PPM1K, TM2D3, GABARAPL1, MKRN1, KDM3A, RLN2, TXNIP, OTUD5, RBM48, RIC3, MARCHF8, EZH1,
IFIT1, DENND11, RNF144A, ZNF773, RTTN, SELP, LRRC37A, VAMP4, ZNF239, NRF1, PLA2G6, THEM4, HERC1, CCDC28A, IFIT1B, PHLPP1, TXK, ZFP36L2, ZNF419, SAFB2, CCDC14, AMIGO1, TLR3, UFSP2, PAIP2,
PCNT, SERTAD2, TIMMDC1, TOM1L2, RLN1, PLEK2, ANGEL2, ABHD10, MTUS1, YPEL2, YPEL5, RAPGEF6, SIRT1, KLHL21, FBXO25, FAM111A, KIAA0586, SLC25A36, B3GALT2, XRN1, SLC38A2, FBXL16, FAM8A1, TGIF2, RNF38,
GPR174, TOPORS, DYNLL2, INTS4, ARRDC3, ESYT2, PLEC, OFD1, JAKMIP1, OAT, TEPSIN, ATF7IP, CDK12, RBM12B, WNT9B, LRRC37A2, ACSM3, S100A6, ZNF212, MLLT6, SLC27A3, RGMB, CRTAM, LRIG2, TTC14,
KDM2A, ABLIM1, ST3GAL1, ETFRF1, CCDC146, TUT4, CYB561D2, TMEM42, MTRFR, CCDC91, IER2, LCE1B, RICTOR, MACROH2A2, OSBPL2, BNIPL, POU6F1, ZNF780B, TMEM234, N4BP2L1, PIK3IP1, CD200, SCAMP1, FYB1, NUCKS1,
CAMK1D, BCKDHA, MLXIP, ZNF606, FDFT1, BEX2, BLOC1S4, CATSPERE, USP16, VAMP1, CD160, PPFIBP2, BET1L, RASGRP2, ZFP90, CTDSPL2, B3GALT4, ZNF287, ALG14, GADD45B, JADE2, WDR48, BCLAF1, MIS18BP1, KCNA3,
NPHP3, GALT, PIK3CB, NR3C2, RFT1, AS3MT, CRNKL1, ZNF383, ZNF595, UFL1, ARHGEF2, CALCOCO1, IDNK, RNASET2, KAT2B, BCAS3, MTERF4, PNPLA2, MIA3, EVL, ADPRM, TPCN1, DNAJC7, SGK3, ZBTB40,
THAP2, SYT11, TOB1, NSD3, FOXO4, LRRC37B, IQCN, SNRNP70, MBD5, TMCO4, MCM7, IMMP2L, RABL2A, ZNF25, ZNF732, CCND3, SNED1, CYTIP, BTG2, SIMC1, TRDMT1, CCDC180, PNRC1, RGCC, AK5,
CDK5RAP3, LCAT, CLN5, ADRB2, RCCD1, ISCU, MESD, AP4B1, WASL, RTN4IP1, CCDC191, CLK4, RECQL5, UBL3, GPANK1, COQ6, PTGR2, YPEL1, RBM39, ZNF189, ZNF740, ZC3H6, SMARCC1, UAP1, USP25,
BPHL, CDK11B, TCP11L2, OSGEPL1, CEP350, CFH, NOL8, SBK1, PGRMC2

Gene list: PMC6513100-ppat.1007669.s001.xlsx-Down-regulated-Unnamed 6
Study: PMC6513100
